Organism: Homo sapiens
Source: miEAA, miRTarBase mature

microRNAs (17):
- hsa-miR-101-5p
- hsa-miR-185-5p
- hsa-miR-375-3p
- hsa-miR-4306
- hsa-miR-4311
- hsa-miR-4448
- hsa-miR-4510
- hsa-miR-4644
- hsa-miR-583
- hsa-miR-6127
- hsa-miR-6129
- hsa-miR-6130
- hsa-miR-6133
- hsa-miR-6731-5p
- hsa-miR-6760-5p
- hsa-miR-6873-5p
- hsa-miR-8085

microRNA set: CCDC88A
